Organism: Macaca mulatta
Source: Gene Ontology annotations
Aspect: molecular function
Evidence codes: IBA biological aspect of ancestor; IEA electronic annotation

Genes annotated directly (1):
- REEP2: enables, IEA; IBA

GO term: taste receptor binding
Binding to a taste receptor.
Identifier: GO:0031883
Parent terms: is a G protein-coupled receptor binding
